# glycine transport

Organism: Mus musculus
Source: miEAA, miRPathDB GO Biological process mature

microRNAs (5):
mmu-miR-1983 mmu-miR-1b-3p mmu-miR-3097-5p mmu-miR-412-3p mmu-miR-471-3p
